# positive regulation of monoatomic anion transport

Organism: Homo sapiens
Source: Gene Ontology annotations
Aspect: biological process
Evidence codes: IEA electronic annotation

Any process that activates or increases the frequency, rate or extent of anion transport.

Genes annotated directly (1):
- TRPA1 (transient receptor potential cation channel subfamily A member 1): involved in, IEA

Further genes annotated to more specific terms (1):
- TCAF1 (TRPM8 channel associated factor 1)

Identifier: GO:1903793
Synonyms: up regulation of anion transport; up-regulation of anion transport; upregulation of anion transport
Parent terms: is a positive regulation of monoatomic ion transport; is a regulation of monoatomic anion transport
Regulates: positively regulates monoatomic anion transport
Child terms with annotated genes: positive regulation of anion transmembrane transport (1)
